Organism: Mus musculus
Source: MSigDB 2026.2.Mm, GO molecular function

Members (7):
Slc22a15, Slc22a21, Slc22a4, Slc22a5, Slc6a12, Slc6a20a, Slc6a20b

Gene list: GOMF_AMINO_ACID_BETAINE_TRANSMEMBRANE_TRANSPORTER_ACTIVITY
amino-acid betaine transmembrane transporter activity
Exact source: GO:0015199
